microRNA set: WDR17
Species: Homo sapiens
Database: miEAA, miRTarBase mature

microRNAs (48):
hsa-miR-122-5p hsa-miR-1277-5p hsa-miR-143-5p hsa-miR-190a-3p hsa-miR-199a-3p hsa-miR-199b-3p hsa-miR-205-3p hsa-miR-24-3p hsa-miR-3129-5p hsa-miR-3135b hsa-miR-3194-3p hsa-miR-323a-5p hsa-miR-329-3p hsa-miR-335-5p hsa-miR-362-3p hsa-miR-3652 hsa-miR-376a-3p hsa-miR-376b-3p hsa-miR-3941 hsa-miR-4284 hsa-miR-431-5p hsa-miR-4423-5p hsa-miR-4430 hsa-miR-4466 hsa-miR-4643
hsa-miR-466 hsa-miR-4666a-5p hsa-miR-4695-3p hsa-miR-4789-3p hsa-miR-4789-5p hsa-miR-485-3p hsa-miR-5011-5p hsa-miR-504-3p hsa-miR-539-3p hsa-miR-5580-3p hsa-miR-5680 hsa-miR-5691 hsa-miR-5698 hsa-miR-603 hsa-miR-6499-3p hsa-miR-6501-5p hsa-miR-675-5p hsa-miR-6787-3p hsa-miR-6805-3p hsa-miR-6844 hsa-miR-744-3p hsa-miR-8057 hsa-miR-8485
